# neurodevelopmental disorder with seizures, microcephaly, and brain abnormalities

Organism: Homo sapiens
Source: GenCC gene-disease validity submissions

Genes (1):
- PPFIBP1 (PPFIB scaffold protein 1): strong (autosomal recessive, Ambry Genetics); limited (unknown, Labcorp Genetics (formerly Invitae)) PMID:30214071; strong (autosomal recessive, PanelApp Australia) PMID:35830857

Identifier: MONDO:0859283
